# ldrD iModulon

Organism: Escherichia coli K-12 MG1655
Source: iModulonDB, dataset precise1k
Method: independent component analysis of an RNA expression compendium
Expression variance explained: 0.05%

Member genes:
- mokB (b1420): putative regulatory protein MokB
- yffM (b2444): CPZ-55 prophage; uncharacterized protein YffM
- hokB (b4428): toxin HokB [Function unknown]
- ldrD (b4453): small toxic polypeptide LdrD [Function unknown]

Function: Unknown
Category: Uncharacterized
